# lamina

Organism: Drosophila melanogaster
Source: FlyBase phenotype annotations (phenotypic class, or the anatomical structure affected)

Lateral-most synaptic neuropil domain of the adult optic lobes, lying just beneath the compound eyes. It is composed of an array of repetitive cartridge-like units, each of which receives axons from specific sets of ommatidia in the compound eyes.

Genes whose perturbation gives this phenotype (115):
- Abi (Abelson interacting protein): Abi<Δ20> (third instar larval stage) PMID:21900504
- Abl (Abl tyrosine kinase): Abl<2> (somatic clone, third instar larval stage) PMID:19217428
- Adar (Adenosine deaminase acting on RNA): Adar<P> PMID:11254668; Adar<1F1> PMID:10966106; Adar<1F4> PMID:10966106
- aos (argos): aos<p2> PMID:1286772; aos<A254Δ15> PMID:1628618; aos<A254Δ5> PMID:1628618; 1 more
- asp (abnormal spindle): asp<E3> (third instar larval stage) PMID:24142104
- bgm (bubblegum): bgm<1> PMID:26893370; bgm<1> PMID:10373116
- bif (bifocal): bif<R47> PMID:12467587
- bur (burgundy): bur<k07130> PMID:16322525; bur<e10> PMID:16322525
- Ca-beta (Ca2+-channel-protein-beta-subunit): Ca-β<BN871>
- CadN (Cadherin-N): CadN<Δ14> PMID:16864799
- CG13392 (uncharacterized protein): Tmem126<AX372>
- CG2926 (uncharacterized protein): CG2926<HK251>
- dally (division abnormally delayed): dally<06464> PMID:8582281; dally<ΔP-48> PMID:8582281; dally<ΔP-14> PMID:8582281; 1 more
- disco (disconnected): disco<unspecified> (precursor) PMID:1898850
- dock (dreadlocks): dock<unspecified> PMID:10399914; dock<04723> PMID:10595512
- dpn (deadpan): dpn<1> (third instar larval stage) PMID:10660675
- dsh (dishevelled): dsh<4> PMID:16369482
- eggroll (eggroll): eggroll<1> PMID:9382801
- EndoA (Endophilin A): EndoA<Δ4> (adult stage, somatic clone, conditional) PMID:27720484
- extra-lamina-fiber (extra lamina fiber): extra-lamina-fiber<1> (adult stage)
- ey (eyeless): ey<D1Da> PMID:11153010
- eya (eyes absent): eya<1> PMID:8756723; eya<unspecified> (precursor) PMID:1898850
- fra (frazzled): fra<4> PMID:10068638
- fur (fused rhabdomeres): fur<1> PMID:1653316
- fw (furrowed): fw<U2> PMID:9006078
- fz2 (frizzled 2): fz2<C1> PMID:16369482
- gek (genghis khan): gek<omb1080> (pupal stage, somatic clone) PMID:22007130; gek<NP5192> (somatic clone) PMID:22007130
- gl (glass): gl<none> PMID:2500507; gl<60j> (adult stage) PMID:26952983
- gogo (golden goal): gogo<D869> (somatic clone) PMID:18341990
- gtw: gtw<a>
- H217 (H217): H217<H217> PMID:9485050
- hep (hemipterous): hep<r75> PMID:16369482
- hh (hedgehog): hh<ts2> (precursor) PMID:9729484; hh<ts2> PMID:8756723; hh<bar3> PMID:8756723; 2 more
- hll (heimdall): hll<1> PMID:26893370
- l(1)TK102 (lethal (1) TK102): l(1)TK102<1> PMID:1516819
- l(1)TK103 (lethal (1) TK103): l(1)TK103<1> PMID:1516819
- l(1)TK105 (lethal (1) TK105): l(1)TK105<1> PMID:1516819
- l(1)TK106 (lethal (1) TK106): l(1)TK106<1> PMID:1516819
- l(1)TK107 (lethal (1) TK107): l(1)TK107<1> PMID:1516819
- l(1)TK110 (lethal (1) TK110): l(1)TK110<1> PMID:1516819
- l(1)TK112 (lethal (1) TK112): l(1)TK112<1> PMID:1516819
- l(1)TK114 (lethal (1) TK114): l(1)TK114<1> PMID:1516819
- l(1)TK115 (lethal (1) TK115): l(1)TK115<1> PMID:1516819
- l(1)TK117 (lethal (1) TK117): l(1)TK117<1> PMID:1516819
- l(1)TK121 (lethal (1) TK121): l(1)TK121<1> PMID:1516819
- l(1)TK125 (lethal (1) TK125): l(1)TK125<1> PMID:1516819
- l(1)TK128 (lethal (1) TK128): l(1)TK128<1> PMID:1516819
- l(1)TK129 (lethal (1) TK129): l(1)TK129<1> PMID:1516819
- l(1)TK132 (lethal (1) TK132): l(1)TK132<1> PMID:1516819
- l(1)TK136 (lethal (1) TK136): l(1)TK136<1> PMID:1516819
- l(1)TK203 (lethal (1) TK203): l(1)TK203<1> PMID:1516819
- l(1)TK207 (lethal (1) TK207): l(1)TK207<1> PMID:1516819
- l(1)TK214 (lethal (1) TK214): l(1)TK214<1> PMID:1516819
- l(1)TK218 (lethal (1) TK218): l(1)TK218<1> PMID:1516819
- l(1)TK222 (lethal (1) TK222): l(1)TK222<1> PMID:1516819
- l(1)TK223 (lethal (1) TK223): l(1)TK223<1> PMID:1516819
- l(1)TK226 (lethal (1) TK226): l(1)TK226<1> PMID:1516819
- l(1)TK228 (lethal (1) TK228): l(1)TK228<1> PMID:1516819
- l(1)TK229 (lethal (1) TK229): l(1)TK229<1> PMID:1516819
- l(1)TK235 (lethal (1) TK235): l(1)TK235<1> PMID:1516819
- l(1)TK236 (lethal (1) TK236): l(1)TK236<1> PMID:1516819
- l(1)TK237 (lethal (1) TK237): l(1)TK237<1> PMID:1516819
- l(1)TK239 (lethal (1) TK239): l(1)TK239<1> PMID:1516819
- l(1)TK243 (lethal (1) TK243): l(1)TK243<1> PMID:1516819
- l(1)TK302 (lethal (1) TK302): l(1)TK302<1> PMID:1516819
- l(1)TK307 (lethal (1) TK307): l(1)TK307<1> PMID:1516819
- l(1)TK308 (lethal (1) TK308): l(1)TK308<1> PMID:1516819
- l(1)TK310 (lethal (1) TK310): l(1)TK310<1> PMID:1516819
- l(1)TK313 (lethal (1) TK313): l(1)TK313<1> PMID:1516819
- l(1)TK401 (lethal (1) TK401): l(1)TK401<1> PMID:1516819
- l(1)TK403 (lethal (1) TK403): l(1)TK403<1> PMID:1516819
- l(1)TK404 (lethal (1) TK404): l(1)TK404<1> PMID:1516819
- l(1)TK409 (lethal (1) TK409): l(1)TK409<1> PMID:1516819
- l(1)TK410 (lethal (1) TK410): l(1)TK410<1> PMID:1516819
- l(1)TK412 (lethal (1) TK412): l(1)TK412<1> PMID:1516819
- loqs (loquacious): loqs<f00791> (conditional) PMID:22343898
- Lrrk (Leucine-rich repeat kinase): Lrrk<e03680> (adult stage, conditional) PMID:27720484
- lz (lozenge): lz<s> PMID:8923295; lz<34> PMID:8923295; lz<1> PMID:8923295
- Med (Medea): Med<4> (somatic clone) PMID:16176948; Med<DX164>; Med<8> (somatic clone) PMID:16176948
- msi (musashi): msi<DR563>
- msn (misshapen): msn<102> (somatic clone) PMID:10595512; msn<102> (somatic clone) PMID:10848599; msn<03349> PMID:10595512
- N (Notch): N<fa-3> (cell autonomous, somatic clone) PMID:1900884; N<fa-g62> PMID:1900884; N<fa-1> (somatic clone) PMID:1900884; 1 more
- Nf-YC (Nuclear factor Y-box C): Nf-YC<40>
- not (non-stop): not<unspecified> PMID:11182084
- otk (off-track): otk<3> (somatic clone) PMID:15456725
- P43 (P43): P43<1>
- Pak (p21-activated kinase): Pak<6> PMID:10399914; Pak<4> PMID:10399914; Pak<11> PMID:10399914; 1 more
- Pka-C3 (Protein kinase, cAMP-dependent, catalytic subunit 3): Pka-C3<UAS.cBa> (male) PMID:18945896
- Ras85D (Ras oncogene at 85D): Ras85D<V12.UAS> (third instar larval stage) PMID:20957186
- rdgA (retinal degeneration A): rdgA<LS4>
- rdgB (retinal degeneration B): rdgB<5>; rdgB<9>
- repo (reversed polarity): repo<1> PMID:7695904
- Rrp4 (Rrp4): Rrp4<c00021> PMID:31628467
- scrib (scribble): scrib<1> PMID:12151526
- sd-2 (sd-2): sd-2<16> (somatic clone) PMID:14504225
- sd-9 (sd-9): sd-9<28> (somatic clone) PMID:14504225
- Sema1a (Semaphorin 1a): Sema1a<k13702> PMID:15456725; Sema1a<k13702> (third instar larval stage) PMID:20826677
- shakB (shaking B): shakB<2> PMID:9552170
- Shmt (Serine hydroxymethyl transferase): Shmt<m3-5> (absent, larval stage) PMID:36896963
- SmB (Small ribonucleoprotein particle protein SmB): SmB<MI07584-GFSTF.0> PMID:31597093
- smo (smoothened): smo<3> (precursor, somatic clone) PMID:9729484
- Smox (Smad on X): Smox<MB388> PMID:16951053
- Sms (Spermine synthase): Sms<e00382> (adult stage) PMID:29097652
- sni (sniffer): sni<1> PMID:15120069
- so (sine oculis): so<unspecified> (precursor) PMID:1898850; so<1> PMID:9845371; so<1> PMID:11880353; 2 more
- spi (spitz): spi<1> PMID:9845371; spi<2> PMID:9845371; spi<3> PMID:9845371
- spongecake (spongecake): spongecake<1> PMID:9382801
- svp (seven up): svp<sd-22> (somatic clone) PMID:14504225
- sws (swiss cheese): sws<1> PMID:18945896
- Ubqn (Ubiquilin): Ubqn<1> (adult stage, progressive, somatic clone) PMID:30804504
- vam (vacuolar medulla): vam<KS74>
- Vav (Vav guanine nucleotide exchange factor): Vav<G0147> (third instar larval stage) PMID:20147552; Vav<1> (third instar larval stage) PMID:20147552
- wcy (wacky): wcy<A> (adult stage, somatic clone) PMID:26812014; wcy<C> (adult stage, somatic clone) PMID:26812014
- wgn (wengen): wgn<22> (third instar larval stage) PMID:23544124
- Wnt4 (Wnt oncogene analog 4): Wnt4<P23> PMID:16369482

Further genes annotated to more specific terms (33):
acj6, Alk, ben, brn, chif, comt, Dg, DIP-beta, Dscam2, dysc, egh, EndoB, Hem, Idh3a, jeb, Lar, Liprin-alpha, Lis-1, milt, Moe, Nmnat, Nrk, Pect, Ptp69D, Rich,
ru, S, sbb, sdk, shi, Syx1A, tweek, Unc-115a

Identifier: FBbt:00003708
Synonyms: LA
Parent terms: is a anterior ectoderm derivative; is a synaptic neuropil domain; part of adult optic lobe
Child terms with annotated genes: lamina plexus (20); optic cartridge (23); adult lamina neuropil associated glial cell (1)
